# spastic cerebral palsy

Organism: Homo sapiens
Source: Rat Genome Database disease ontology annotations
Evidence codes: IAGP association of genotype and phenotype

A cerebral palsy that is caused by damage in the outer layer of the brain, the cerebral cortex, which results in increased tone, or tension, in a muscle causing abnormal movements.

Genes annotated directly (3):
- CBX8 (chromobox 8): IAGP from ClinVar PMID:25741868
- FBXO31 (F-box protein 31): IAGP from ClinVar PMID:25741868
- KANK1 (KN motif and ankyrin repeat domains 1): IAGP from ClinVar PMID:25741868

Further genes annotated to more specific terms (57):
ADD3, ALS2, AP4B1, AP4E1, AP4M1, AP4S1, AP5Z1, CAPN10, CFTR, CHRNA2, CLCN1, CLN8, CTNNB1, CYP2U1, DES, DOK7, EEF1A2, EHMT1, EIF2B3, F2, F8, GAD1, GJA1, HECW2, HPDL,
IFIH1, ISCA2, KCNJ10, KCNV2, KMT2A, KMT2B, KPNA4, LSM7, MECP2, MT-TL1, MYT1L, PIGT, POLR3B, PTPN11, RNASEH2B, SAMHD1, SBDS, SEC31A, SLC1A4, SLC2A1, SNAPC4, STX1B, TANGO2, TBK1, TUBB4A,
UBR5, UMPS, UPF3B, WASHC5, WDR45B, ZDHHC15, ZFX

Identifier: DOID:0050669
Synonyms: spastic cerebral palsies
Parent terms: is a cerebral palsy
Child terms with annotated genes: spastic diplegia (34); spastic hemiplegia (1); spastic quadriplegic cerebral palsy (26)
